# acetylcholinesterase activity

Organism: Sus scrofa
Source: Gene Ontology annotations
Aspect: molecular function
Evidence codes: IBA biological aspect of ancestor; ISS sequence or structural similarity

Catalysis of the reaction: acetylcholine + H2O = choline + acetate.

Genes annotated directly (2):
- ACHE (acetylcholinesterase): enables, IBA
- BCHE (butyrylcholinesterase): enables, ISS

Identifier: GO:0003990
Parent terms: is a cholinesterase activity
